Phenotype: Aplasia cutis congenita on trunk or limbs
Species: Homo sapiens
Database: Human Phenotype Ontology gene annotations
Description: A developmental defect resulting in the congenital absence of skin on the trunk or the limbs.
Identifier: HP:0007589
Parent terms: is a Aplasia cutis congenita

Genes with this phenotype in their diseases (6):
- ITGB4 (integrin subunit beta 4): junctional epidermolysis bullosa with pyloric atresia (OMIM:226730, 1/1); Epidermolysis bullosa simplex with pyloric atresia (ORPHA:158684, occasional)
- KRT5 (keratin 5): Autosomal dominant generalized epidermolysis bullosa simplex, severe form (ORPHA:79396, frequent); Autosomal recessive generalized epidermolysis bullosa simplex (ORPHA:89838, occasional)
- ITGA6 (integrin subunit alpha 6): epidermolysis bullosa, junctional 6, with pyloric atresia (OMIM:619817, 1/1); junctional epidermolysis bullosa with pyloric atresia (OMIM:226730, 1/1)
- PLEC (plectin): junctional epidermolysis bullosa with pyloric atresia (OMIM:226730, 1/1); Epidermolysis bullosa simplex with pyloric atresia (ORPHA:158684, occasional)
- KRT14 (keratin 14): Autosomal dominant generalized epidermolysis bullosa simplex, severe form (ORPHA:79396, frequent); Autosomal recessive generalized epidermolysis bullosa simplex (ORPHA:89838, occasional)
- ARHGAP31 (Rho GTPase activating protein 31): Adams-Oliver syndrome 1 (OMIM:100300)
